# Toxoplasmosis

Organism: Homo sapiens
Source: miEAA, MNDR precursor

microRNAs (544):
hsa-let-7a-1, hsa-let-7a-2, hsa-let-7a-3, hsa-let-7b, hsa-let-7c, hsa-let-7d, hsa-let-7e, hsa-let-7f-1, hsa-let-7f-2, hsa-let-7g, hsa-let-7i, hsa-mir-1-1, hsa-mir-1-2, hsa-mir-100, hsa-mir-101-1, hsa-mir-101-2, hsa-mir-103a-1, hsa-mir-103a-2, hsa-mir-103b-1, hsa-mir-103b-2, hsa-mir-105-1, hsa-mir-105-2, hsa-mir-106a, hsa-mir-106b, hsa-mir-107,
hsa-mir-10a, hsa-mir-10b, hsa-mir-1179, hsa-mir-1180, hsa-mir-1181, hsa-mir-1183, hsa-mir-1184-1, hsa-mir-1202, hsa-mir-1207, hsa-mir-122, hsa-mir-1224, hsa-mir-1227, hsa-mir-1228, hsa-mir-1229, hsa-mir-1231, hsa-mir-1233-1, hsa-mir-1233-2, hsa-mir-1234, hsa-mir-1236, hsa-mir-124-1, hsa-mir-124-2, hsa-mir-124-3, hsa-mir-1245a, hsa-mir-1245b, hsa-mir-1246,
hsa-mir-1247, hsa-mir-1249, hsa-mir-1256, hsa-mir-1258, hsa-mir-125a, hsa-mir-125b-1, hsa-mir-125b-2, hsa-mir-126, hsa-mir-1260a, hsa-mir-1266, hsa-mir-127, hsa-mir-1271, hsa-mir-1273c, hsa-mir-1275, hsa-mir-128-1, hsa-mir-128-2, hsa-mir-1285-1, hsa-mir-1285-2, hsa-mir-1286, hsa-mir-1287, hsa-mir-129-1, hsa-mir-129-2, hsa-mir-1290, hsa-mir-1293, hsa-mir-1296,
hsa-mir-1297, hsa-mir-1299, hsa-mir-1301, hsa-mir-1302-1, hsa-mir-1302-2, hsa-mir-1302-3, hsa-mir-1302-4, hsa-mir-1302-5, hsa-mir-1302-6, hsa-mir-1302-7, hsa-mir-1302-8, hsa-mir-1303, hsa-mir-1305, hsa-mir-130a, hsa-mir-130b, hsa-mir-1322, hsa-mir-1323, hsa-mir-133a-1, hsa-mir-133a-2, hsa-mir-133b, hsa-mir-134, hsa-mir-135a-1, hsa-mir-135a-2, hsa-mir-135b, hsa-mir-136,
hsa-mir-137, hsa-mir-138-1, hsa-mir-138-2, hsa-mir-139, hsa-mir-140, hsa-mir-141, hsa-mir-142, hsa-mir-143, hsa-mir-144, hsa-mir-145, hsa-mir-1469, hsa-mir-146b, hsa-mir-1471, hsa-mir-147a, hsa-mir-147b, hsa-mir-148a, hsa-mir-148b, hsa-mir-149, hsa-mir-150, hsa-mir-151a, hsa-mir-151b, hsa-mir-152, hsa-mir-153-1, hsa-mir-153-2, hsa-mir-154,
hsa-mir-15a, hsa-mir-15b, hsa-mir-16-1, hsa-mir-16-2, hsa-mir-17, hsa-mir-181a-1, hsa-mir-181a-2, hsa-mir-181b-1, hsa-mir-181b-2, hsa-mir-181c, hsa-mir-181d, hsa-mir-182, hsa-mir-1827, hsa-mir-183, hsa-mir-184, hsa-mir-185, hsa-mir-186, hsa-mir-187, hsa-mir-188, hsa-mir-18a, hsa-mir-1909, hsa-mir-190a, hsa-mir-190b, hsa-mir-191, hsa-mir-1915,
hsa-mir-192, hsa-mir-193a, hsa-mir-193b, hsa-mir-194-1, hsa-mir-194-2, hsa-mir-195, hsa-mir-196a-1, hsa-mir-196a-2, hsa-mir-196b, hsa-mir-197, hsa-mir-1972-1, hsa-mir-198, hsa-mir-199a-1, hsa-mir-199a-2, hsa-mir-199b, hsa-mir-200a, hsa-mir-200b, hsa-mir-200c, hsa-mir-202, hsa-mir-203a, hsa-mir-204, hsa-mir-205, hsa-mir-206, hsa-mir-208a, hsa-mir-208b,
hsa-mir-20a, hsa-mir-20b, hsa-mir-21, hsa-mir-210, hsa-mir-211, hsa-mir-2110, hsa-mir-212, hsa-mir-214, hsa-mir-215, hsa-mir-216a, hsa-mir-216b, hsa-mir-217, hsa-mir-218-1, hsa-mir-218-2, hsa-mir-22, hsa-mir-221, hsa-mir-222, hsa-mir-223, hsa-mir-224, hsa-mir-2355, hsa-mir-23a, hsa-mir-23b, hsa-mir-24-1, hsa-mir-24-2, hsa-mir-25,
hsa-mir-26a-1, hsa-mir-26a-2, hsa-mir-26b, hsa-mir-27a, hsa-mir-27b, hsa-mir-28, hsa-mir-2861, hsa-mir-296, hsa-mir-297, hsa-mir-298, hsa-mir-299, hsa-mir-29a, hsa-mir-29b-1, hsa-mir-29b-2, hsa-mir-29c, hsa-mir-300, hsa-mir-301a, hsa-mir-301b, hsa-mir-302a, hsa-mir-302b, hsa-mir-302c, hsa-mir-302d, hsa-mir-302e, hsa-mir-302f, hsa-mir-30a,
hsa-mir-30b, hsa-mir-30c-1, hsa-mir-30c-2, hsa-mir-30d, hsa-mir-30e, hsa-mir-31, hsa-mir-3130-1, hsa-mir-3130-2, hsa-mir-3148, hsa-mir-3151, hsa-mir-3163, hsa-mir-3179-1, hsa-mir-3179-2, hsa-mir-3179-3, hsa-mir-3186, hsa-mir-3196, hsa-mir-32, hsa-mir-320a, hsa-mir-320b-1, hsa-mir-320b-2, hsa-mir-320c-1, hsa-mir-320c-2, hsa-mir-320d-1, hsa-mir-320d-2, hsa-mir-320e,
hsa-mir-323a, hsa-mir-323b, hsa-mir-324, hsa-mir-325, hsa-mir-326, hsa-mir-328, hsa-mir-329-1, hsa-mir-329-2, hsa-mir-330, hsa-mir-331, hsa-mir-335, hsa-mir-337, hsa-mir-338, hsa-mir-339, hsa-mir-33a, hsa-mir-33b, hsa-mir-340, hsa-mir-342, hsa-mir-345, hsa-mir-346, hsa-mir-34a, hsa-mir-34b, hsa-mir-34c, hsa-mir-361, hsa-mir-362,
hsa-mir-363, hsa-mir-365a, hsa-mir-365b, hsa-mir-367, hsa-mir-369, hsa-mir-370, hsa-mir-371a, hsa-mir-372, hsa-mir-373, hsa-mir-374a, hsa-mir-374b, hsa-mir-375, hsa-mir-376a-1, hsa-mir-376a-2, hsa-mir-376b, hsa-mir-376c, hsa-mir-377, hsa-mir-378a, hsa-mir-378b, hsa-mir-378c, hsa-mir-378d-1, hsa-mir-378d-2, hsa-mir-378e, hsa-mir-378f, hsa-mir-378g,
hsa-mir-378h, hsa-mir-378i, hsa-mir-379, hsa-mir-381, hsa-mir-382, hsa-mir-383, hsa-mir-384, hsa-mir-3940, hsa-mir-409, hsa-mir-410, hsa-mir-411, hsa-mir-421, hsa-mir-422a, hsa-mir-423, hsa-mir-424, hsa-mir-425, hsa-mir-4257, hsa-mir-429, hsa-mir-4306, hsa-mir-431, hsa-mir-432, hsa-mir-433, hsa-mir-448, hsa-mir-449a, hsa-mir-449b,
hsa-mir-449c, hsa-mir-450a-1, hsa-mir-450a-2, hsa-mir-450b, hsa-mir-451a, hsa-mir-451b, hsa-mir-452, hsa-mir-454, hsa-mir-455, hsa-mir-483, hsa-mir-484, hsa-mir-485, hsa-mir-486-1, hsa-mir-487a, hsa-mir-487b, hsa-mir-488, hsa-mir-489, hsa-mir-490, hsa-mir-491, hsa-mir-492, hsa-mir-493, hsa-mir-494, hsa-mir-495, hsa-mir-497, hsa-mir-498,
hsa-mir-499a, hsa-mir-499b, hsa-mir-500a, hsa-mir-500b, hsa-mir-501, hsa-mir-502, hsa-mir-503, hsa-mir-504, hsa-mir-505, hsa-mir-506, hsa-mir-507, hsa-mir-508, hsa-mir-509-1, hsa-mir-509-2, hsa-mir-509-3, hsa-mir-510, hsa-mir-511, hsa-mir-512-1, hsa-mir-512-2, hsa-mir-513a-1, hsa-mir-513a-2, hsa-mir-513b, hsa-mir-513c, hsa-mir-514a-1, hsa-mir-514a-2,
hsa-mir-514a-3, hsa-mir-515-1, hsa-mir-515-2, hsa-mir-516a-1, hsa-mir-516a-2, hsa-mir-516b-1, hsa-mir-516b-2, hsa-mir-517a, hsa-mir-517c, hsa-mir-518a-1, hsa-mir-518a-2, hsa-mir-518b, hsa-mir-518c, hsa-mir-518e, hsa-mir-518f, hsa-mir-519a-1, hsa-mir-519a-2, hsa-mir-519b, hsa-mir-519c, hsa-mir-519d, hsa-mir-519e, hsa-mir-520a, hsa-mir-520b, hsa-mir-520c, hsa-mir-520d,
hsa-mir-520e, hsa-mir-520f, hsa-mir-520g, hsa-mir-520h, hsa-mir-521-1, hsa-mir-521-2, hsa-mir-522, hsa-mir-523, hsa-mir-524, hsa-mir-525, hsa-mir-526a-1, hsa-mir-526a-2, hsa-mir-526b, hsa-mir-527, hsa-mir-532, hsa-mir-539, hsa-mir-542, hsa-mir-544a, hsa-mir-544b, hsa-mir-545, hsa-mir-548a-1, hsa-mir-548a-2, hsa-mir-548a-3, hsa-mir-548b, hsa-mir-548c,
hsa-mir-548d-1, hsa-mir-548d-2, hsa-mir-550a-1, hsa-mir-550a-2, hsa-mir-550a-3, hsa-mir-550b-1, hsa-mir-550b-2, hsa-mir-551a, hsa-mir-552, hsa-mir-557, hsa-mir-561, hsa-mir-564, hsa-mir-567, hsa-mir-569, hsa-mir-570, hsa-mir-571, hsa-mir-572, hsa-mir-574, hsa-mir-575, hsa-mir-577, hsa-mir-582, hsa-mir-583, hsa-mir-584, hsa-mir-589, hsa-mir-590,
hsa-mir-591, hsa-mir-592, hsa-mir-593, hsa-mir-595, hsa-mir-596, hsa-mir-598, hsa-mir-599, hsa-mir-600, hsa-mir-601, hsa-mir-602, hsa-mir-603, hsa-mir-605, hsa-mir-608, hsa-mir-610, hsa-mir-611, hsa-mir-612, hsa-mir-614, hsa-mir-615, hsa-mir-616, hsa-mir-617, hsa-mir-619, hsa-mir-621, hsa-mir-622, hsa-mir-624, hsa-mir-625,
hsa-mir-627, hsa-mir-628, hsa-mir-629, hsa-mir-630, hsa-mir-632, hsa-mir-633, hsa-mir-635, hsa-mir-636, hsa-mir-637, hsa-mir-638, hsa-mir-640, hsa-mir-641, hsa-mir-642a, hsa-mir-642b, hsa-mir-646, hsa-mir-647, hsa-mir-648, hsa-mir-650, hsa-mir-652, hsa-mir-654, hsa-mir-655, hsa-mir-657, hsa-mir-658, hsa-mir-659, hsa-mir-660,
hsa-mir-661, hsa-mir-662, hsa-mir-663a, hsa-mir-663b, hsa-mir-664a, hsa-mir-668, hsa-mir-671, hsa-mir-675, hsa-mir-7-1, hsa-mir-7-2, hsa-mir-7-3, hsa-mir-708, hsa-mir-711, hsa-mir-718, hsa-mir-744, hsa-mir-758, hsa-mir-760, hsa-mir-765, hsa-mir-766, hsa-mir-767, hsa-mir-769, hsa-mir-873, hsa-mir-874, hsa-mir-885, hsa-mir-9-1,
hsa-mir-9-2, hsa-mir-9-3, hsa-mir-922, hsa-mir-92a-1, hsa-mir-92a-2, hsa-mir-92b, hsa-mir-933, hsa-mir-935, hsa-mir-938, hsa-mir-941-1, hsa-mir-941-3, hsa-mir-941-4, hsa-mir-942, hsa-mir-944, hsa-mir-95, hsa-mir-96, hsa-mir-98, hsa-mir-99a, hsa-mir-99b
